Organism: Mus musculus
Source: miEAA, GO Annotations indirect mature

microRNAs (4):
mmu-miR-1953 mmu-miR-3090-3p mmu-miR-299a-3p mmu-miR-149-5p

microRNA set: tRNA wobble base 5-methoxycarbonylmethyl-2-thiouridinylation (GO:0002926)
